# SREBF2 (sterol regulatory element binding transcription factor 2)

Organism: Homo sapiens
Source: ChEA3 tissue library, prostate
Content: genes co-expressed with the factor in samples of this tissue

Co-expressed genes (300):
SACK1H, SCAF1, LSS, TRAF7, PRRC2A, BAG6, CALM3, ACLY, MLF2, SF3A2, DVL2, SCD, CHERP, SLC25A1, USF2, CSNK1G2, GTPBP6, SLC29A2, PIK3R2, ATP13A1, INTS1, GIT1, NDOR1, SBF1, LSR,
PELP1, TAOK2, PTPA, TAB1, IRF2BP1, AKT1S1, RNF44, BTBD2, PAK4, HNRNPL, ABCA3, CNTROB, ATP6V0C, WIZ, SF3A1, PRKACA, ARF3, U2AF2, MYO1C, HIRA, BCAT2, MYBBP1A, TAF6, GLYR1, ARHGDIA,
PTBP1, NDST1, DHCR7, CEP170B, NUP210, FAM120A, ABCA2, MLLT1, CLUH, TNPO2, SAMD1, KLF16, RAVER1, LRFN3, LRSAM1, DGCR2, TBC1D10B, LMTK3, PRKCSH, GMIP, BSG, ELMO3, RHOT2, AJM1, RABL6,
MID1IP1, DOT1L, ANAPC2, HCFC1, PTPRF, RNF167, MAZ, EDC4, SLC25A23, GMEB2, ZNF598, CCAR2, TRIM28, HNRNPA0, SIGMAR1, PCNX3, CDC42BPG, FDFT1, NELFB, FAAP100, SREBF1, NSMF, SLC2A4RG, USP5, GRINA,
CHTF8, ERAL1, FKBP8, CTXN1, TMUB1, EIF2AK1, RAB5C, GNA11, FPGS, CAMTA2, YBX2, TMEM259, KHSRP, JAG2, FLOT2, SLC4A2, RAB40C, DAZAP1, SCARB1, RNPEP, ZER1, SLC35A4, MAP1S, SMARCB1, DNAAF5,
GDF1, HMG20B, REXO1, SETD1A, MEPCE, TOR2A, ARHGAP33, MTA1, ACTN4, RAB11B, RBM15B, LMF2, MGAT4B, SSH3, DPP7, ECH1, ZNF282, REPIN1, BORCS6, MED24, MVK, AP1B1, WBP2, SARS2, PRPF19,
USP19, AP2A1, CBX6, SLC25A6, AGPAT3, ILF3, RAB35, NLRX1, CERS1, TMEM129, ULK3, DBNDD1, PPDPF, TUBB4B, RPS2, GANAB, RAD23A, POR, CTNNA1, AGPAT1, COASY, SMARCD2, GNB2, PRPF8, ADGRL1,
RNF10, ACO2, RNF208, ZBTB45, STK11, BRD3, PIEZO1, GGT7, GYS1, EIF4H, ZNF512B, PRCC, SH3GL1, BRME1, STRN4, MIGA2, CDIPT, KIF1C, GAS2L1, DENND1C, ESYT1, UBQLN4, MINK1, SLC1A5, TAF15,
POLDIP3, OGDH, TRABD, ZBTB22, TTLL12, KATNB1, EPS8L2, CAMSAP3, MEN1, MBOAT7, TBC1D9B, DCAF12, POLRMT, ARRDC1, RPL4, CSK, HDAC10, AGAP3, PKP3, PPAN-P2RY11, KLC2, PIGS, LARP1, DAG1, PLEKHH3,
CMTM4, TMEM184B, RXRA, SGTA, CDIP1, VAV2, MKNK2, PPP5C, MOSPD3, ZC3H18, ZNF777, SPATA2L, MAP2K2, MVD, PIP4K2B, JUP, PYCR2, DNAJC5, HMGCS1, FAM117A, NAGLU, NACC1, AP3D1, PRR14, SNAPC2,
DVL3, KAT2A, TEKTIP1, LLGL1, SF3B4, FAM234A, PLD3, ZDHHC5, TPRN, CC2D1A, SAMD10, MAPK7, R3HDM4, DIAPH1, PLXNB2, CHMP1A, TSC22D4, CS, ABCA7, POLR3H, STARD3, INSIG1, H1-10, FOXK2, SCAMP4,
UPF1, ADAT3, HSD3B7, SPINT2, GUCD1, TMBIM6, WDR81, IPO9, MTSS2, TCF3, TEX14BP, CPNE7, PSKH1, ZNF768, NPRL3, MYPOP, POLD2, PIGO, NCSTN, LLGL2, AARS1, PTGES2, ZNF837, RNF126, TP53I13
